GO term: DNA nuclease activity
Species: Bos taurus
Database: Gene Ontology annotations
Description: Catalysis of the cleavage of ester linkages within deoxyribonucleic acid.
Identifier: GO:0004536
Synonyms: deoxyribonuclease activity
Parent terms: is a nuclease activity; is a catalytic activity, acting on DNA
Child terms with annotated genes: DNA endonuclease activity (50); DNA exonuclease activity (20)
Aspect: molecular function
Evidence codes: IBA biological aspect of ancestor; IEA electronic annotation

Genes annotated directly (1):
- DFFB (DNA fragmentation factor subunit beta): enables, IBA

Genes annotated directly: enables, IEA (5):
DNASE1L2 NME1 DNASE1L1 DNASE1L3 DNASE1

Further genes annotated to more specific terms (58):
ALKBH1, ANKLE1, APEX1, APEX2, APLF, ASTE1, DCLRE1C, DICER1, DNA2, DNASE2, DNASE2B, EME1, EME2, ENDOG, ENDOV, ERCC1, ERCC4, EXD2, EXO1, EXO5, EXOG, FEN1, GEN1, HMGA2, ISG20,
MGME1, MLH1, MRE11, MUS81, N4BP2, NEIL1, NEIL2, NEIL3, NME5, NME7, NTHL1, OGG1, PLD3, PLD4, PMS2, POLB, POLD1, POLG, RAD50, RAD51C, RAD9A, RAG1, REXO2, RPS3, SLX1A,
SND1, TATDN1, TATDN3, TREX1, UCHL3, XRCC5, XRCC6, ZRANB3
